Axitinib
Homo sapiens, DSigDB

Evidence: kinase inhibitor profiling, FDA panel

Targets (39):
- LRRK2 (leucine rich repeat kinase 2): Kd 990.0 nM; Kd 920.0 nM
- MAP3K19 (mitogen-activated protein kinase kinase kinase 19): Kd 270.0 nM
- TNK1 (tyrosine kinase non receptor 1): Kd 160.0 nM
- STK16 (serine/threonine kinase 16): Kd 370.0 nM
- AURKA (aurora kinase A): Kd 72.0 nM
- EPHB6 (EPH receptor B6): Kd 360.0 nM
- BMP2K (BMP2 inducible kinase): Kd 1000.0 nM
- FLT3 (fms related receptor tyrosine kinase 3): Kd 200.0 nM; Kd 31.0 nM; Kd 270.0 nM; Kd 250.0 nM
- MAP4K4 (mitogen-activated protein kinase kinase kinase kinase 4): Kd 350.0 nM
- MINK1 (misshapen like kinase 1): Kd 560.0 nM
- AURKB (aurora kinase B): Kd 11.0 nM
- RIOK3 (RIO kinase 3): Kd 1000.0 nM
- KIT (KIT proto-oncogene, receptor tyrosine kinase): Kd 3.2 nM; Kd 1.4 nM; Kd 3.5 nM; Kd 0.49 nM
- TIE1 (tyrosine kinase with immunoglobulin like and EGF like domains 1): Kd 97.0 nM
- MAP4K5 (mitogen-activated protein kinase kinase kinase kinase 5): Kd 550.0 nM
- DDR1 (discoidin domain receptor tyrosine kinase 1): Kd 340.0 nM
- TNIK (TRAF2 and NCK interacting kinase): Kd 180.0 nM
- AXL (AXL receptor tyrosine kinase): Kd 420.0 nM
- ULK3 (unc-51 like kinase 3): Kd 670.0 nM
- RET (ret proto-oncogene): Kd 100.0 nM; Kd 120.0 nM
- PDGFRA (platelet derived growth factor receptor alpha): Kd 0.51 nM
- ABL2 (ABL proto-oncogene 2, non-receptor tyrosine kinase): Kd 70.0 nM
- FLT1 (fms related receptor tyrosine kinase 1): Kd 5.8 nM
- AURKC (aurora kinase C): Kd 1.3 nM
- MAP4K1 (mitogen-activated protein kinase kinase kinase kinase 1): Kd 330.0 nM
- CSF1R (colony stimulating factor 1 receptor): Kd 21.0 nM
- PDGFRB (platelet derived growth factor receptor beta): Kd 0.57 nM
- MET (MET proto-oncogene, receptor tyrosine kinase): Kd 820.0 nM; Kd 990.0 nM
- TEK (TEK receptor tyrosine kinase): Kd 310.0 nM
- MAP2K5 (mitogen-activated protein kinase kinase 5): Kd 140.0 nM
- FLT4 (fms related receptor tyrosine kinase 4): Kd 170.0 nM
- FGFR1 (fibroblast growth factor receptor 1): Kd 380.0 nM
- PLK4 (polo like kinase 4): Kd 16.0 nM
- SLK (STE20 like kinase): Kd 1000.0 nM
- ABL1 (ABL proto-oncogene 1, non-receptor tyrosine kinase): Kd 36.0 nM; Kd 230.0 nM; Kd 20.0 nM; Kd 84.0 nM
- FGFR3 (fibroblast growth factor receptor 3): Kd 210.0 nM
- KDR (kinase insert domain receptor): Kd 5.9 nM
- FGFR2 (fibroblast growth factor receptor 2): Kd 110.0 nM
- CDKL2 (cyclin dependent kinase like 2): Kd 530.0 nM
